Organism: Homo sapiens
Source: Harmonizome dataset PFOCR Pathway Figure Associations 2023
Set type: pathway

Genes (11):
HRAS, MMP1, MMP14, MMP2, MMP3, MMP9, RECK, TIMP1, TIMP2, TIMP3, TIMP4

Gene set: PMC3047627__F3
RECK pathway in stromal-epithelial interaction in prostate cancer (Pathway Figure Optical Character Recognition, )
Study: PMC3047627
Link: https://pfocr.wikipathways.org/figures/PMC3047627__F3.html
